Chromosome 12
Rattus norvegicus, miEAA, miRBase Chromosomes precursor

microRNAs (6):
rno-mir-106b, rno-mir-25, rno-mir-339, rno-mir-6322, rno-mir-702, rno-mir-93
